GO term: L-serine catabolic process
Species: Pseudomonas aeruginosa PAO1
Database: Gene Ontology annotations
Description: The chemical reactions and pathways resulting in the breakdown of L-serine.
Identifier: GO:0006565
Synonyms: L-serine breakdown; L-serine catabolism; L-serine degradation
Parent terms: is a L-serine metabolic process; is a amino acid catabolic process; is a proteinogenic amino acid catabolic process
Aspect: biological process
Evidence codes: IBA biological aspect of ancestor; TAS traceable author statement

Genes annotated directly (4):
- PA0743 (NAD-dependent L-serine dehydrogenase): involved in, TAS PMID:22128181
- PA0851 (hypothetical protein): involved in, IBA
- sdaA (L-serine dehydratase): involved in, IBA
- sdaB (L-serine dehydratase): involved in, IBA
